Gene set: KS-1
Species: Homo sapiens
Database: Harmonizome dataset COSMIC Cell Line Gene CNV Profiles
Set type: cell line
Association: gene-cell line associations by copy number variation of gene across cell lines
Measurement: copy number variation by microarray

Low copy number (30):
- SLC24A2 (solute carrier family 24 member 2)
- MIR4473 (microRNA 4473)
- ZNF737 (zinc finger protein 737)
- MLLT3 (MLLT3 super elongation complex subunit)
- MIR4474 (microRNA 4474)
- ZNF826P (zinc finger protein 826, pseudogene)
- MIR491 (microRNA 491)
- SNORA30 (small nucleolar RNA, H/ACA box 30)
- FOCAD (focadhesin)
- HACD4 (3-hydroxyacyl-CoA dehydratase 4)
- IFNB1 (interferon beta 1)
- IFNW1 (interferon omega 1)
- IZUMO3 (IZUMO family member 3)
- IFNA21 (interferon alpha 21)
- IFNA4 (interferon alpha 4)
- IFNA16 (interferon alpha 16)
- IFNA17 (interferon alpha 17)
- IFNA14 (interferon alpha 14)
- IFNA10 (interferon alpha 10)
- IFNA7 (interferon alpha 7)
- IFNA22P (interferon alpha 22, pseudogene)
- IFNA5 (interferon alpha 5)
- ELAVL2 (ELAV like RNA binding protein 2)
- KLHL9 (kelch like family member 9)
- IFNA6 (interferon alpha 6)
- IFNA13 (interferon alpha 13)
- IFNA2 (interferon alpha 2)
- IFNA8 (interferon alpha 8)
- IFNA1 (interferon alpha 1)
- IFNE (interferon epsilon)
